# Cd4 Naive (id:88)

Organism: Homo sapiens
Source: Enrichr library HuBMAP ASCT plus B augmented w RNAseq Coexpression
Set type: marker genes of a cell type
Resource: https://hubmapconsortium.github.io/ccf-asct-reporter/

Genes (102):
ITK, IL2RG, TRBC1, TRAV12-2, GZMH, TRAV17, TRBV5-1, ICOS, TRBV3-1, ZAP70, SELL, TRAC, TRAV9-2, TRAV12-3, TRBV20-1, TBX21, CD96, TRAV3, IL7R, PYHIN1, GPR174, LTB, CD48, UBASH3A, FASLG,
TRAV13-2, GNLY, TRAV12-1, TRBV6-1, IL18RAP, TRBV9, TNFSF8, TRBV6-2, PTPRCAP, TRBV27, TRAV2, CD247, CD2, CD3D, TRAV8-2, TRDC, PRF1, GZMK, GZMA, GIMAP5, SLAMF6, TRAV8-4, TRAV19, TRBV6-5, TRAV23DV6,
TRAV4, GIMAP7, THEMIS, TRBV18, GPR171, CD6, TRAV29DV5, CST7, CD28, TRAV21, TRBV4-1, CD5, TRBV19, LCK, TRBV5-4, NKG7, TRBV7-2, CD8B, IL2RB, CXCR3, TRGV10, SIRPG, GZMB, NCR3, GRAP2,
JAML, SH2D1A, SLAMF1, TRBV2, TRBV7-8, KLRB1, TRBV29-1, TRAV13-1, CD3E, DOK2, TRAV8-3, TRAV14DV4, TIGIT, TRBV7-9, GBP5, TRAV26-1, P2RY10, TRAV8-6, SIT1, CD3G, TRAF3IP3, TRAT1, AQP3, CD40LG, TRBC2,
CD52, GZMM
